# ZSCAN21 (zinc finger and SCAN domain containing 21)

Organism: Homo sapiens
Source: DoRothEA, low-confidence levels D and E
Confidence scale: A (highest, curated) to E (lowest, predicted from motifs or co-expression)

Confidence E, positive mode of regulation (52):
AP4M1, BAZ1B, BRD3, BUD13, C19orf44, CCDC121, CCDC127, CHMP7, CSRNP2, DAXX, DCP1B, DDX23, DPF2, FAM193A, FXR2, KAT5, LRTOMT, MTNAP1, NVL, PANK2, POLDIP3, POMGNT2, PTPN18, RBBP5, RNF185,
STRIP1, TAF6, VPS72, WDR53, ZBTB49, ZC3H10, ZKSCAN5, ZNF181, ZNF197, ZNF2, ZNF232, ZNF317, ZNF322, ZNF329, ZNF34, ZNF354A, ZNF398, ZNF438, ZNF502, ZNF582, ZNF627, ZNF7, ZNF71, ZNF830, ZNF835,
ZNF879, ZSCAN25
